Disease: Plaque-form urticaria pigmentosa
Species: Homo sapiens
Database: Orphanet rare diseases and associated genes
Identifier: ORPHA:158769
Parent terms: is a Maculopapular cutaneous mastocytosis

Associated genes (1):
- KIT (KIT proto-oncogene, receptor tyrosine kinase): disease-causing germline mutation(s), PMID:11505412
